ZNF764 (zinc finger protein 764)
Homo sapiens, ChEA3 tissue library, colon

Content: genes co-expressed with the factor in samples of this tissue

Co-expressed genes (300):
DUSP8P5, INPP5E, TSKS, CTRL, BRPF1, MED26, PAIP1P1, JMJD6, AQP7P2, AQP7P3, EID2, FGF8, RP4-575N6.2, RP11-321N4.5, TBC1D10B, ANAPC2, C11orf68, KTI12, BICRA, RP11-710M11.1, PMS2CL, SPDYA, STIMATE-MUSTN1, AC073052.1, TTC21A,
AC129492.1, TMEM132C, SNX19P2, RP11-797H7.1, YY1AP1, FBRSL1, PDGFRL, CCDC154, OVGP1, KCNIP3, XXBAC-BPG32J3.22, RP11-411B6.6, CTD-2510F5.6, RP11-477G18.2, RP11-490H24.5, USP21, SLC22A20P, NECAB3, THOC6, RP11-793H13.10, RP4-657E11.10, RCC2P4, RP11-530N7.2, AL590762.11, HSPD1P2,
FBRS, RP11-65E22.2, DDX28, PRPF39, ARPC4-TTLL3, PHB1P15, RP11-47G11.2, UBE2MP1, ENKD1, NAGPA, PCGF7P, MRPS21P1, RP11-126O22.10, KRT18P25, NOP53, LRFN3, RYR1, MTCO1P55, SLC2A3P2, RP11-885L14.1, DXO, CTD-2265D6.2, KB-67B5.12, RP11-5A19.5, PPP1R37,
ANO8, IRF2BP1, RP11-392A14.9, ESS2, GABRR2, MTND2P33, ZNF622, PPP1R12C, NUAK2, PPP2R3B, XAB2, FAAP100, RPL13, REXO1, AP5B1, XXBAC-B562F10.12, RBM44, RFX1, CMA1, AMDHD2, WI2-89927D4.1, TBCC, NCAPH2, TRIM11, TMEM121,
RP11-724O16.1, RP11-346M5.1, ABHD16B, YBX3, TMED1, ZNF335, EVC2, ZNF296, ZNF592, PPP1R35, RP11-680G24.4, DALRD3, MCOLN1, RP11-154D3.1, TRIM46, TSNARE1, RAB3IL1, VMAC, ZNF79, ZNHIT2, KAT8, TBKBP1, SRRT, MCHR1, AMIGO3,
AMYP1, ZSCAN26, CAPN10, TCEA2, NPHP4, RPL12P28, PRR12, HNRNPA1P4, LIPI, SAPCD2P3, SHLD2P3, AZIN2, AC007229.3, ZKSCAN4, TLE5, RP11-1217F2.1, RNF225, ZNF646, RP11-1212A22.1, DAXX, KYAT1, MYC, RP1-130L23.1, NPIPP1, RAF1,
PACSIN1, DHX40P1, SHANK3, RP11-305B6.1, ANP32B, ZNF865, RP11-686D22.7, KDM4B, DAZAP1, CNOT3, RPSAP16, KAT5, AC087350.1, RP11-188C12.2, NELFA, RFNG, PCNX3, NPR2, RAVER1, ABHD17AP3, MSTO2P, PHF5A, INTS11, GAS2L1, CHST7,
WHR1, TMEM203, RP1-37M3.8, SNHG28, AC018867.1, ZNF384, KMT2B, AC037482.2, COLEC11, ZNF513, LRRC10B, MAGEA2B, INTS1, FLACC1, PGLS, SARDH, ATP13A1, HIC2, MAP2K7, CLASRP, TMEM179, ZNF446, SYMPK, SLC17A7, AC091180.1,
MIB2, HNRNPA1P43, PRPS1P2, ABCB7, YRDC, RP5-972B16.2, CTD-2521M24.13, BCL7C, ZNF316, BRAT1, CCDC124, RP11-206F17.2, FOXD1, MAN1B1, SOCS5, ZNF830, SCNN1D, GALNT15, FASTKD4, SCN4A, RP11-111F16.2, EML3, PIDD1, COX6B1P5, C1orf159,
RHOT2, SUDS3P1, CES4A, PMS2P5, RBM19, CLTCL1, CTA-276O3.4, ANKS3, ZNF276, IPO13, AKAP8, ZNF862, RNF31, HSFX1, CCT6A2P, SFSWAP, SETD1A, MAP7D1, CCT6A3P, UBXN6, RP11-5P18.1, PNPLA6, LOXHD1, SELENOO, PTOV1,
NIFKP9, OSBP2, IL11RA, DRC1, TNNT3, NSMCE1, RP4-756H11.4, POLRMT, SLC2A4RG, LRP5L, PPP1R3F, HNRNPA0, WIZ, OTUD5, CHURC1-FNTB, TJAP1, SAXO4, TAF1C, DDX51, TUBD1, MYPOP, PPP1R3E, RP13-672B3.5, CROCC, RP11-224O19.4,
DAGLB, PLCL1, CCDC9, SUMO2P1, FCSK, RP11-463D19.2, RP4-740C4.5, LDB1, RP3-486I3.4, SCRIB, AL365181.1, CPNE2, GET3, DNAAF5, ACTMAP, UPF1, POLL, ALDH16A1, STX4, OSBPL9P1, KRABD3, RP11-602M11.4, AC002985.3, PCDHB9, USP19
